Transcription factor: NAC045 (AT3G03200)
Organism: Arabidopsis thaliana
Source: AGRIS AtRegNet (part 2 of 4)

DAP-seq targets, PMID 27203113, continued:
AT3G24710, AT2G16530, AT4G15820, GLIP6, PSBO1, SNC1, VEL2, AT1G44160, IAGLU, HVA22B, PHYLLO, UBP7, AT1G19170, RPI2, AT4G10110, U2.6, AT5G34945, SK19, LCR54, AT3G03776, AT1G27461, AT2G24560, AT3G10585, AT5G38386, AT1G02570,
AT5G14090, AT5G46915, AT3G24615, AT5G50330, NAC023, UMAMIT41, AT1G49280, IDD14, AT5G15000, AT1G20470, GPAT5, EMB2758, AT5G49110, AT5G48205, AT2G02900, AT3G16555, PP2-A13, AT5G05890, AT3G14452, AT4G35240, CESA1, PMAT1, AT5G54145, AT3G03870, AT5G16900,
MKK8, AT5G62840, AT4G31650, sks4, AT2G31520, RPSAb, AT3G30875, AT5G25640, AT1G03660, GRF8, AT3G63290, AT3G46480, LOX6, AT4G03292, SS1, FLS4, FLS3, ICK5, AT5G65500, RPT5A, AT5G27400, MYB39, AT1G05040, GTR2, AT2G03913,
CPI1, AT3G42180, ALPHA-SNAP1, ADR1-L2, AT5G61510, GT13, BEH1, HVA22G, PFA-DSP1, AT4G17210, NAC086, AT3G48400, AT5G61370, IQD13, CORI3, AT2G39725, MRH1, BIGYIN, HBP5, ANNAT4, AT1G67510, LYK2, AT3G20160, ECB2, MYB36,
AT2G18100, ARF19, AT1G01225, AT2G07420, AT3G12190, AT1G73710, AT4G35220, AT3G29792, CLV3, AT4G10010, PSD3, AT1G21400, AT4G14301, APT5, PGSIP3, AT3G44780, PER64, AAP2, AT1G05320, AT5G01940, AT1G30455, AT2G37820, MSH6, CYP735A2, AT1G68735,
HMGB3, AT5G35555, AT2G22890, AT1G42610, AT5G56310, NERD, AT1G79120, AT2G18190, AT3G59130, AT5G05020, AT3G26782, AT2G36410, PIF3, AT1G50450, AT5G27390, FLA11, AT5G61290, AT5G62400, AT5G03990, REF4, AT5G47610, AT5G56544, AT3G59540, AT5G59690, AT5G18310,
TRM3, AT1G20530, LEA14, GATL10, HVA22F, LCR15, CYP71B24, AT1G46840, UBC26, AT5G17720, AT1G28281, GGP3, AT2G29280, AT3G10240, AT1G29475, NAC048, QQT2, RTNLB13, AT1G55690, AT1G26970, AT1G62301, AT5G44375, LCR84, MRN1, AT1G71140,
AT4G37235, AT2G16505, AT5G07980, AT1G05960, PDF1, AT5G57670, AT2G06045, AT1G72855, AT1G26916, AT1G32030, AT2G16870, AT3G60960, ETP2, AT3G43251, SUMM2, AT1G72530, AT2G21430, EMB3011, AT3G27500, AT4G18110, CalS7, AT1G12100, G6PD3, BGLU11, DAR2,
AT4G37530, AT4G26380, MEE55, AT3G14760, AT1G58090, RLP34, AT5G20060, AT1G33840, AT3G09510, AT2G04042, AT5G24350, 4CL1, AT4G27570, AT1G65570, ZF2, AT3G19800, AT1G10980, KNAT4, AT3G56600, AT3G11415, MYB305, ER-ANT1, AT5G38340, AT1G13310, CEV1,
CAT9, AT1G32670, AT2G36835, AT4G04460, MIPS2, ATRAD17, PAR1, AT5G24040, AT2G01310, AT3G53235, AT2G36885, AT1G29450, AT1G72760, AT3G42766, LRR XI-23, CHX2, PAB1, ABCG11, AT3G50390, IDD1, AT1G58040, AT3G45500, AT5G60630, Tudor2, emb2746,
AT1G20740, AT5G24879, AT5G27220, AT3G52790, GSTF4, TOC75-I, RIC5, AT4G21770, CYP711A1, BCAT7, AT3G49890, AT3G54680, MAP2B, AT5G10504, AT1G50580, CLPS3, AT3G16060, sks17, DGK4, AT1G60300, AT4G17990, AT3G51400, AT5G17600, AT2G05960, AT4G01735,
BTS, UGT76C1, AT3G10470, CRK18, PHR1, AT2G17760, ESP, AT2G38160, SNF4, PRMT6, AT5G43211, AT1G79570, AT1G78010, AT5G26805, AT2G25015, AT5G19050, AT3G51620, AT2G02030, G2484-1, AT4G22030, AT1G51030, AT3G58347, AT4G22980, AT5G13380, AT1G31870,
AT2G25640, PAB8, EXPA15, EIF3C, AT2G34610, AT1G79190, TET8, AT1G11620, SNX2b, AT3G19850, AT5G56850, AT2G45930, AT3G01880, AT1G03050, AT5G13130, AT4G27190, RABA4B, AT3G26350, AT2G31710, AT5G59110, OXP1, AT4G34220, SPL5, AT5G01110, NUC,
AT5G08390, EXPA17, TOPP8, EIF2, TCH4, AT2G19660, AT1G35980, SRF4, AT1G61360, UBP11, XIE, AT1G27570, GLR2.9, AT5G31314, AT4G19720, AT2G25482, AT3G42622, AT5G65533, ML1, AT3G44830, AT5G04680, AT2G34300, sks8, AT4G09430, MDHAR,
AT4G29610, AT1G50930, AT3G20270, CRF4, AT5G56440, PHB5, GH9B13, LHCB4.3, AN, AT2G15640, AT3G44220, AT1G29640, AT1G19200, AT3G14250, AT1G67650, AT2G36540, CYP94B2, AT3G53940, JAZ7, GK-1, RR19, ERD2, IQD30, AT4G06700, AT4G05495,
SARA1A, AT4G02655, AT1G47317, AT1G74440, CPK16, AT2G31370, CDC20.4, AT4G18650, AT4G04316, CAP1, MEB2, AT2G23830, GLL22, AT3G01324, AT4G16330, AT2G46780, AT4G24977, AT1G56150, AT2G19150, AT2G27310, AT3G15490, AT1G17510, MAPKKK20, SCI1, CYP71B26,
NF-YB1, GUS1, CuAO1, AT4G30450, AT5G24775, CYP86C1, FAR6, AT2G07213, AT1G29240, AT3G63003, AT1G35820, Cand2, AT1G18700, AT5G51370, CRK12, MCM4, AT2G23400, AT3G49510, HPT1, HOS3-1, IAA19, ABCA10, AT3G43090, AT3G01490, PAP13,
ROPGEF3, SPL12, AT2G25430, AT5G41500, PMT1, AT5G37220, AT2G45720, AOS, AT3G44240, AT5G55070, GAE6, AT4G15630, AT1G14518, cwINV4, AT1G50920, AT4G29103, RLP20, BGLU46, MEE15, AT1G09880, AT5G05180, HOL3, AT3G28780, MGL, AT1G69060,
HCT, ASL1, AT1G65483, AT4G22265, AT3G26960, TET14, EXO70D3, AT1G80380, LCR10, AT1G21340, AT3G60110, AT3G58730, AT1G33230, NAC101, CXIP1, MYB15, AT2G44198, RPT4A, AT2G33170, ABCG22, AT3G58180, RLP11, RXF26, AT5G28620, AT1G34420,
AT1G03990, VHA-A2, AT5G67460, AT5G22080, CKL6, AT5G14470, AT1G09370, AT5G60610, KLCR2, SKIP2, AT1G50220, ARGOS, AT4G39420, PGLCT, AT1G34060, AT1G02830, ALY2, scpl10, RLM3, ABO1, AT4G34480, EBS3, ATU2AF65A, AT4G09640, AT3G15280,
AT1G29420, AT4G06548, AT1G17160, AT5G52410, AT1G43020, AT2G17723, PIN6, WAKL3, AT4G10507, AT3G58930, CRK37, MES9, AT1G68730, AT5G40382, HRB1, HB21, ROS3, NRPE3B, MDAR1, AT1G35590, AT3G27400, AGT3, AT3G56230, NHX5, AT1G26930,
AT5G22660, CRK5, AT3G45400, AT2G40120, TCP4, NUDT6, AT5G46270, AT5G44540, AT2G05910, AT4G24130, AT1G28000, AT4G20310, EXPA11, NAC045, Iqd4, AT1G64700, AT1G30016, 5PTase14, GDU3, AT3G58860, PUM14, AT4G14480, UFO, AT3G51190, REV,
AT2G40990, AT4G31640, AT3G28040, AT5G20370, OFP4, APK, AT2G25605, ACA11, BZO1, AT1G65230, GLIP3, AT4G37420, UGT75B1, AT4G13572, AT2G24410, AT5G28480, NHX6, MEF14, AT5G18407, CYP83B1, CB5-E, BRL2, AT5G05050, AT2G20410, AT3G46890,
CHX10, PARG2, MC9, AT3G53140, MIR405d, MYB80, AT2G19920, AT5G35375, AT4G35820, AT2G17160, AT4G33985, ORC5, AT1G29200, NDL2, MRH2, AT3G30122, AT2G43340, AT2G02430, NOP56, AAE12, AT4G27052, AT3G43220, GolS5, AT5G30269, AT2G04810,
AT5G40830, AT5G46510, sks12, AT1G28040, NGA3, AT5G24010, AT1G71200, AT4G01110, AT4G17610, MIR169b, LEC2, GSTF9, MET1, AT3G56180, NEF1, AT1G44970, SAUR29, SHB1, AT3G28923, AT3G58360, AT2G04260, AT1G48780, AT3G51280, UGE5, AT1G25300,
AT2G07540, AT5G65840, TAT7, GSTU27, AT2G26850, ABCC10, EBS, AT5G50230, AT4G29020, AT4G18180, DJ1C, AT5G58840, AT2G32179, AT1G33490, PSKR2, AT3G56050, AT2G06860, AT5G55900, AT5G24316, AT5G20885, ZIP3, AT1G42320, AT2G18721, SBP3, TRP1,
AT4G31010, SEH1H, AT5G26960, AT1G51860, UGT71B8, AT5G58450, AT2G34010, INO80, AT3G26880, AT4G01150, TAF14, AT5G38090, RBL4, AT1G80250, AT5G40680, AT1G69460, AT5G66940, AT3G28170, AT3G25090, ckl12, AT2G18090, AT1G78730, AT5G59100, AT5G54450, AT1G20720,
FRUCT5, AT4G05494, AT3G49400, RTM3, PIMT1, AT5G19473, RAB8C, AT2G32750, CPK29, CRK16, AT1G30710, AT5G47360, AT5G31092, AT2G43390, AT3G55190, AT2G02890, AT2G21510, KCS21, AT4G38060, KLCR1, AT3G25450, AT1G30300, AT5G52450, AT4G08032, AT2G42990,
GATB, SYP43, AT2G42370, WOX14, AT3G19055, AT2G16310, AT5G53900, AT5G35960, NRT2.3, BZIP49, AT1G30590, AT5G41530, AT4G24140, EC1.2, AT1G19620, GSL09, AT3G55580, AT1G68350, DGL, CIL, MAC5C, AT4G37240, AT5G59070, AT3G45460, AT5G14011,
NAC6, CRCK2, AT5G54240, AT2G28870, AT3G15610, AT1G70480, AT1G51802, AT4G21216, AT5G60350, ABCB3, CYP96A4, AT4G38350, AT3G16660, AT1G05615, VND1, AT3G18600, CYP96A7, AT2G39020, AT4G03590, PMZ, SGB1, AT1G69680, AT2G44930, AT5G49770, RKD4,
AT5G08110, AT4G06557, AT5G07215, RPK2, NRT1.6, AT5G35510, APR2, RAD23C, AT2G15045, CHX12, AT1G20940, AT5G40190, AT3G05640, AT2G02570, AT2G15130, AT3G44190, AT5G65030, UGT72E1, CRK10, CYP71B12, UGT73C7, TOPP9, AT3G57950, AT3G08762, AT1G26200,
JAG, AT4G09690, SHW1, KCS1, AT3G12710, AT5G12900, AT2G42460, AT2G43120, AT2G01810, RK2, PHR2, AT5G41550, AT3G44093, AT1G60520, UNG, UGT78D3, AT1G51890, LUP1, AT4G38340, AT1G08790, PDE247, AT2G30100, MAP18, EYA, CYP702A5,
DELTA-OAT, CPK19, PIS1, PFA-DSP2, AT4G05265, LHCA4, AT1G50280, AT5G22730, AT3G22723, AT2G25560, AT1G04360, AT5G62760, CYP708A3, AT1G56675, AT3G58330, AT4G19633, AT1G79480, AT5G54990, CRK31, LTL1, AT3G21791, AT3G59270, AGL52, STRS1, CAB2,
AT1G61060, UGT73C1, CYP94B1, AT3G53065, AT4G12617, CSLG1, AT5G04810, AT3G04360, TMM, AT2G24140, AT5G21080, AT3G11620, UBQ9, NFU5, AT3G15110, GT72B1, AT5G27238, AT1G20500, AT5G15050, UVR8, AT5G67140, EMB2016, AT1G32090, NAC005, AT3G21680,
AT1G22420, TT4, AT2G31130, ATPMEPCRD, RK3, IPT2, CYP718, AT4G14250, TLP5, AT4G28670, AT5G28287, RUP2, AT1G20910, AT1G19560, WAKL6, UCC3, EBS1, AT1G35130, AT5G40060, AT5G61390, AT1G76770, AT3G19460, TMT1, AT2G23450, VTE5,
CLPC1, D27, AT3G18170, CCP3, AT1G54640, MLO6, AT3G42886, SCPL7, AT1G34330, AT3G51100, AT1G51900, PUB22, AT1G20070, AT5G43640, AT5G57820, TIL, AT5G56200, SUS3, MIOX2, DPA4, ALA2, ALDH10A8, AT1G34530, CHX27, AT1G64680,
ATI2, OFP14, AT5G39450, AT3G28570, AT1G36050, AT3G43230, AT2G25975, AT2G43700, AT1G30282, AT5G34839, RLP22, AT3G12370, AT5G02000, AT3G44400, AT1G56030, AT2G28390, PUP3, AT5G52882, AT1G28323, AT5G47150, CIPK20, AT3G42386, EMB2816, ENH1, TRFL1,
UMAMIT13, AT5G29560, FAD2, AT5G14940, AT1G07190, LOX4, CEF, AT3G55840, AT3G62630, PSI-P, AT4G09300, HBT, AT5G51420, AT1G04380, AIRP2, AT5G25260, AT1G68568, AT1G02290, AT3G30727, PLA2-ALPHA, AT5G11600, AT1G43040, AT2G07000, PLL2, XIC,
TLP3, AT5G54365, AT2G15815, smB, AT5G62130, AT4G05340, AT4G26770, AT1G64195, AT4G30030, AT1G71110, AT1G72420, AT3G50764, PLAT1, SPPL2, AMT2, GRP2B, AT3G27230, AT5G17380, AT3G12545, AT4G39838, TMN6, BT4, AT5G38250, CDEF1, AT1G78640,
AT1G49470, AT3G32383, AT2G17000, AT3G29772, AT1G63010, AT3G02650, AT1G27690, AT1G80320, AT1G67000, AT3G03360, AT5G26692, IREG2, AT5G07170, AT2G19740, PIL5, SUMO2, CYS1, ALDH5F1, AT4G09644, AT2G01667, AT1G65342, CYP76C4, AT1G35320, MYBR1, SHP2,
CYP71B37, AT4G13590, NAC032, EIF4E, GXM3, AT1G03230, ANNAT3, RTFL11, AT1G78140, AT5G43390, AT4G04980, HBI1, AT2G34280, BOB1, AT5G14410, AT1G23200, RABH1c, AT5G44310, AT4G37560, Hsp70-15, AT3G05150, AT4G19370, AT4G10320, AT1G43300, AT3G29760,
AT3G57400, AT4G35810, AT2G45670, AT3G51690, AT5G60160, AT1G21500, MYB13, COBL5, BIP3, DG1, AT3G22870, AT3G48526, AT4G26255, AT1G55770, AT5G67550, AT5G25360, AT5G33370, SKIP3, AT2G04820, CRY1, AT4G17908, MST1, RLP43, CSP41A, CAB1,
AT5G16960, CRTISO, DEG13, AT1G66500, NDB4, AT3G25545, AT2G20360, AT5G27700, AT2G16840, KAI2, IAA2, AT3G45940, GA20OX2, AT2G05280, ARI13, AT1G24657, AT5G25754, AT5G66670, AT4G03370, HEMA2, GSTU18, AT3G28880, AT3G54940, AT4G10540, S6K2,
LNG2, AT1G72640, AT2G42835, AT2G36180, AT3G63095, AT1G10530, AT2G46455, AT1G27290, SRS5, AT1G77350, AT4G06510, AT2G19890, AT3G44770, M17, AT3G29300, AT4G11590, VPS34, IRX9, AT3G57340, AT1G04930, AT2G32235, AT2G27140, PHYE, AT3G12420, AT5G01650,
AT5G52130, HAC1, AT4G23340, ABCG16, AT1G01540, AT5G61570, AT1G35516, CIPK21, AT3G21400, AT5G52420, AT5G59230, CYCP2;1, GT2, AT3G59340, BRM, AT2G10610, AT4G10400, MSL3, GLP5, AT1G28030, AT4G18870, MKK7, ABCA3, AT1G29720, AT5G18160,
AT5G42330, AT4G05170, AT5G59250, AT3G42645, TRM15, AT3G61790, CLPB4, CYP96A2, AT2G20690, MYB96, PLL3, AT2G18690, AT3G06880, AT2G28270, AT3G59170, TES, AT1G08340, AT5G63930, AT5G46910, AT5G13940, AT1G68230, AT3G15220, HSL1, AT1G69543, AT5G55370,
RAD5, AT1G28650, BCAT-1, AT5G17360, AT2G11190, AT1G74870, AT3G05950, AT2G11235, EGY2, AT3G14710, AT2G21480, AT3G49490, CLPB2, RLP37, TPP2, AT4G27900, NF-YA10, AT4G29905, CLC2, AT4G10480, AT3G13820, AT3G15330, AT1G07120, AT3G43990, AT3G60420,
AT5G39090, AT4G20820, ROPGAP3, AT1G21810, AGO9, AT2G11623, AT3G45760, AT1G58230, RPB5E, HMGS, CPL2, AT5G18220, ZFP4, AT1G67600, IDD4, RHS8, AT5G47380, CYP71B36, LTA2, RKD2, AT1G63100, AT4G05240, AT5G35753, AT4G25030, PHS1,
IMPA-5, RTL2, CYP81D11, AT2G30560, HMG1, CLF, AT1G48060, CYP709B3, AT3G46540, AT1G74010, AT3G50210, BRU6, AT5G52270, AT2G15580, AT5G47250, MAKR6, AP4.3A, AT3G30436, TCP12, DSEL, MED21, AT3G50710, emb1579, ACA9, AT5G55896,
AT1G62130, AT4G09810, AT5G44440, AT4G27360, NHL25, RTNLB3, AT5G21280, AT1G20520, AT5G07890, AT2G33780, CYCP4;1, AT2G10589, KT5, PMT6, scpl47, AT3G05470, AT3G03170, SHN2, AT2G19270, PGSIP1, RALF23, AT5G04830, TON1A, PLR1, CCR4,
AT1G68970, AT5G14990, EMB1793, AT3G21570, AT2G02660, AT3G45110, AT5G02640, AT5G06930, AT4G22530, AT1G79240, AT2G23834, PSBP-1, AT2G03810, BLH4, AT1G66190, AT2G21980, PAP3, AT5G62460, AT4G16200, AT3G42770, AT5G24690, AT5G44690, AT2G45220, AT1G52220, AT1G48250,
AT4G28160, AT2G31345, PSBO2, GSTU4, SBTI1.1, AT5G18340, AT2G30550, UMAMIT35, HSFA6A, ORP2A, AT3G04830, ADT4, GH9C3, MIPS1, SMAP2, AT1G74770, AT1G75590, RBOH F, AT2G29800, AT1G15760, AT4G03420, AT3G17270, ATMYC1, DIM1A, UBC17,
eIF6B, AT5G38200, AT2G26210, AT3G17845, AT5G16410, LCR56, AT4G15640, AT5G28285, AT2G35615, AT1G59550, AT3G58410, TET6, AT4G20325, AT5G22090, AT3G52490, SRO3, ABCA6, AT3G58230, AT4G14530, ATAUX2-11, BSK3, AT1G29090, AT5G28010, AT5G26080, AT5G09620,
AT1G21975, AT3G56030, AT1G19390, CAX4, AT3G46630, CPK33, AT2G28085, KRP6, AT3G23350, CAD5, AT1G30925, HSBP, AT1G60700, E13L3, AT3G50430, AT1G66990, AT4G07730, AT5G20030, AT1G80120, PP2-B5, AT5G11242, AT3G07810, AT1G63210, BEE1, ABH1,
AT1G49610, NLM1, AT5G53420, AT5G16500, PnsL1, AT3G30520, AT5G43420, AT2G03915, AT3G06125, AT1G57610, AT4G10070, AT3G28223, AT5G41300, AT2G18820, AT5G27945, TTL2, PTEN1, AT1G78030, AT5G56390, AT1G28570, AT3G18535, AT3G15534, AT4G19160, AT3G06610, AT4G11700,
AT4G10000, AT3G21300, AT1G67856, AT2G41590, AT2G40360, ATSYP24, APK2A, PAP85, AT1G54020, AT4G09090, AT3G13590, AT3G50610, AT2G34930, AT3G14360, AT1G30090, BOA, WRKY25, AT5G49120, AT5G51105, STP12, AT2G19825, ACD2, AT2G46810, AT1G52860, AT4G31660,
CRK27, AT5G14602, AT2G28540, AT4G33820, CLE12, PRT1, CIPK19, CLE22, AT3G49160, AT4G24265, AT2G14370, PUB24, AT3G24820, MEE66, AT1G20790, AT2G30942, STP6, NRPC1, AT1G31670, AT4G00872, AT4G08022, AT2G44360, DWF1, AT4G00160, CYP710A2,
GT18, AT3G24450, AT1G23000, BAK1, AT3G52330, WIP2, PAE1, AT2G46600, AT1G19860, AT5G03510, AT3G45730, AT1G43886, NADP-ME3, AT1G05675, AT5G39865, ACS9, XYLT, CP12-2, AT2G06908, AT3G20720, AT1G54230, DREB2C, AT3G11285, AT3G02490, ATBET12,
AT1G72090, CRK30, AT1G09820, AT1G27110, SWA1, AT2G22080, NAC053, AT4G16410, AT1G11860, CSD1, PAL4, WRKY72, ABCG9, SVL2, AT1G35350, ABCG39, AT4G36270, AT5G55520, AT1G33320, AT3G08600, AT3G03000, NRAMP6, GGPS4, PUR4, SDG35,
AT2G25130, AT1G58120, AT1G32980, AT5G10780, AT5G21030, AT5G08270, THFS, AT1G55380, AT2G40020, ABCA5, DOT5, AT3G58280, AT5G44260, AT4G23580, AT5G17040, AT1G60010, AT4G29250, AT1G26790, GER3, AT1G77020, AT3G32031, AT4G08530, AT1G29460, PLDP2, ABCC1,
DAA1, AT3G52620, AT5G08010, AT1G62863, IREG1, CYP78A5, AT2G30505, AT5G07090, HAT14, AT5G37920, AT1G61590, HB2, AT2G26450, SOS2, AT1G58220, AT1G74910, AT2G06260, MORF9, SOBIR1, AT1G65000, AT2G21300, AT5G25500, AT5G23920, AT5G35205, AT1G23150,
AT4G21650, BCDH BETA1, CCP1, AT2G23200, HSP70, AT5G17500, AT3G43357, LBD11, NRT1.8, AT1G74940, AT5G11990, RAV2, CDC20.5, AT4G34960, AT3G24490, AT3G07620, AT1G22040, AT3G60238, AT2G28690, AT1G34500, AT3G58820, AT5G65300, AT1G72510, AT2G29930, AT1G44085,
AT4G08695, AT1G62690, AT3G45810, AT1G31100, AT5G03750, WAVH1, AT3G12320, UBQ10, CYP702A2, AT5G41320, AT1G21680, FLA12, EDM2, AT1G67328, CYP78A8, AT1G23130, AOX1A, AT3G15450, AT1G65810, AT1G68620, AT2G41445, ATCHX13, AT3G23900, AT1G19260, AT4G19820,
SYP125, RLP29, CESA4, AGL95, OMT1, AT5G28765, PUP1, TPR14, AT4G12450, UCN, AT1G23830, CR88, TIN1, AT3G27360, STY17, AT4G35850, AT3G54130, AT3G46385, AT3G57580, AT2G34890, AT3G55810, AT5G44920, AT4G13010, AT4G04480, UGT73C6,
ELF7, FMO1, AT1G70000, AT1G73480, AT2G30220, BIM3, AT3G42047, TCH2, AT3G30510, AT4G21630, AT3G24255, AT1G26900, AT1G50210, ARI6, NP1, RD21A, PRP40A, LPLAT2, AT3G24240, MYB31, AT3G15700, AT2G10220, ZW9, AT3G43123, SAUR26,
AT1G60330, AT3G59240, AT3G26930, AT5G24570, VLN4, AT1G11340, UGT74F1, ARI12, XTH10, AT4G31180, MAP70-5, HEC2, AT2G29360, AT2G23210, scpl18, NAC095, AT2G42860, AT5G12420, AT5G03640, AT2G25770, AT3G50665, AT4G00870, PRPL28, FPS1, AT2G20910,
AT1G13640, AT1G77730, PHT4;1, AT3G04150, AT3G07230, AT5G13350, AT2G27180, AT5G23970, AT2G15840, AT1G70030, AT3G48900, KEU, AT1G17345, AT3G46210, AT5G66270, AT1G61420, AT4G16790, AT5G53635, AT3G05570, AT1G34095, AT1G52430, NOV, PRN, AMT1;2, AT1G24060,
cPT5, BGAL9, AT1G43910, AT4G28800, CRR22, GRF9, XTH24, AT5G02450, UBC30, AT3G50270, AT2G34240, AT1G48340, AT1G64330, SSI2, AT5G63225, AT3G23255, AT4G23030, LOG5, AT4G23470, APO2, AT2G21840, AT4G19180, AT4G04972, AT4G26980, AT5G62900,
AT2G06060, MIR866, AT3G44980, AT4G38215, NPY3, AT3G22440, AT4G38940, AT3G28940, AT1G57565, AT2G44410, PLP1, AT5G17760, LUP5, AT1G48090, AT2G10820, AT5G57830, AT3G27220, AT2G32150, AT4G21300, AT2G35360, AT1G47885, CID10, AT1G54440, AT1G08800, AT5G38365,
AT3G30145, EMB2752, AT5G66260, AT2G10617, PSY1R, AT1G30700, CYP96A10, AT3G50090, AT1G61090, BAM1, GLR1.3, FZL, AT4G18501, AT1G29840, AT3G25590, AT5G54710, PHB4, CTF2B, MEE39, SEF, AT5G20290, INP1, AT3G15115, CYP76C1, AT5G58412,
VLN2, AT2G11778, GSL8, AT5G58410, AT2G29810, CYP71B14, AT2G31040, AT1G48510, AT4G00610, AT2G31460, AT2G45530, AT2G46940, JAL34, NAC036, RLK1, AT5G42680, AT3G60270, AT1G66800, BGAL8, AT5G40460, IQD7, CYP79C1, IRX14, MYB30, AT4G23960,
AT1G26410, AT3G44705, AT1G28600, KEA3, AT1G19020, HMA4, AT3G19085, AT2G02880, AT1G63560, AT5G13610, RAP2.4, AT3G45850, AT4G22305, AT2G21720, GAE4, NTRB, DAN1, ABCG10, AT1G40470, IGMT4, ACL5, AT5G62065, MET18, AT1G56670, AT4G03220,
AT4G22990, AT5G51180, AT3G50340, AFR, NCED6, CEP1, AT3G29153, AT1G28700, AT5G14995, EXLA1, AT5G13140, AT1G65830, AT3G19230, AT1G76892, AT4G14730, AT1G13670, AT5G56570, AT2G17060, AT1G43785, AT5G53895, AT1G07747, AT5G38344, AT5G50760, AT3G20850, AT3G21130,
AT3G42711, EDA12, AT1G33970, SUE4, AT3G58210, AT5G38100, AT2G33830, AT1G57790, AT3G33005, TOP1BETA, AT3G23770, AT3G53040, MYB64, AT3G54460, AT1G30660, SAE2, AT5G28524, AT1G73320, AT3G60750, AT3G61280, TBL9, AT5G53260, AT5G61120, PDAT, AT2G44175,
AT1G48220, AT3G25970, AT2G42450, HO3, YUC9, AT3G29820, AT1G33530, AT2G10450, AT1G02470, TET9, PUP6, AT5G02930, CER10, AT5G20460, AT1G69572, AT5G63630, AT3G28580, AT2G11135, LOG3, AT1G10820, AT1G35360, ABCG33, AT5G38610, AT2G14520, SCRL27,
IQD6, TBL43, MIR397a, AT3G02670, UGD1, AT2G31390, AT5G52980, AT5G01150, AT5G19095, AT2G15128, AT3G63020, LON4, LAG13, AT1G71000, CRF3, AGT, AT3G04990, AT1G01150, AT1G75230, AT5G29024, BON1, AT2G40910, MBD1, AT3G52260, DFL1,
SPL15, EXL7, TLP-3, AT4G10420, AT4G27290, COR413-PM1, AT1G15125, RIP4, AT2G31110, CYP94D1, PTAC13, AT1G80810, AT2G18540, NPH3, AT5G67090, AT5G37130, UBC16, AT2G41780, AT1G38430, AT1G70740, ICME-LIKE2, SUVH9, AT2G24165, AT1G02630, AT4G16530,
AT4G22066, AT3G60560, AT1G18050, AT4G32780, AT1G44130, AT5G11325, AT3G19595, CYSA, PDLP2, AT3G20975, AT5G01130, AT3G50123, AT3G46384, ASN3, SUVH7, OCT6, CYP94B3, AT1G30160, AT5G38710, AT4G16030, AT3G56220, AT5G28180, MLO9, WVD2, AT4G37180,
PEX14, FRA1, AT2G28200, AT1G68780, MUR1, GAMMA-VPE, AT3G20200, AT4G25235, WUS, AT1G66250, AT1G33270, AGL6, CRF9, AT3G29779, AT2G27060, AT1G53360, MAPKKK15, CDC48C, EXL6, NRPB10, AT4G28811, SIM, AT1G71370, AT3G49832, AT4G17900,
AT5G41250, AT1G03440, AT4G01640, AT5G44410, NAC3, LSF1, AT1G53180, AT5G49470, SIB1, ATG2, TOPII, AT1G68330, AT2G24530, AT4G31470, AT3G06180, AT5G45360, RLP46, AT5G64341, SWI2, BAT5, AT2G18860, AT3G27900, LHT7, AT1G15290, AT3G48346,
AT3G44005, AT4G24480, UPL4, ERF104, AT5G67411, BGLU10, CYP78A10, AT3G53330, AT5G45990, PBD1, AT1G47610, AT5G54300, NF-YB5, ERL1, AT1G07280, AT5G10590, BAG1, AT3G14380, SPDS1, AT5G07620, AT2G34740, AT2G14440, AT5G25400, PUB17, AT2G03610,
OFP3, AT4G32700, AT1G29100, AT2G44370, AT5G40450, AT1G32975, STO, RTM2, AT4G09455, AT1G61390, AT2G34224, AT2G04050, AT3G05746, PGL1, AT1G55820, AT5G37430, PERK7, AT5G38350, AT4G33480, AT3G06210, AT3G02555, AT4G25580, AT1G71680, CAX6, VSR1,
PUB14, AT1G78820, THA1, AT3G46160, AT3G48760, AT2G13895, CYP71B13, AT4G02170, AT3G51265, ZF14, p24beta2, AT5G28894, AT5G49790, ASG5, AT1G27090, AT5G64690, AT1G07330, AGL102, AT1G22550, RALFL33, HSP90.1, ARF14, MYB120, AT1G48990, NIP4;1,
AT5G14260, AT4G27870, AT1G52855, UNE9, AT2G39855, MIR165b, AT5G44345, EMB1467, AT5G44680, GRI, CYP97B3, EXLA3, AT3G14410, AT3G47940, ABCG3, AT5G51930, STP14, RD26, AGL103, AT3G05350, AT2G41890, AT2G34030, AT2G05420, LSH10, AT5G42490,
AT1G05020, AT5G23910, ILL5, AT1G79245, XID, AT5G05320, AT2G27270, AT5G48800, AT5G25930, MEF18, UGT84A2, AT5G11650, AT3G06630, AT3G26085, ABCB17, GEX3, RHD2, ARFB1A, AT3G26010, OASA1, AT2G36920, CYP71B4, AT4G19460, AT5G10540, AT4G04404,
AT5G19740, AT1G13410, AT2G05680, AT4G07516, AT1G53543, HR4, AT1G62770, AT1G34480, CLH2, ABR1, AT3G16180, AT1G47705, AT1G54600, AT5G42850, AT2G32020, AT4G00530, AT1G34050, AT3G58960, UCH1, AT2G38790, GGR, IBR1, AT4G09965, AT5G44630, MBR1,
AT5G55150, emb1796, AT1G64107, AT2G30660, AT3G24690, AT5G02385, AT2G23680, AT2G25735, AT5G06790, DUR, AT1G21925, AT1G02150, SNI1, AT1G76980, AT1G03545, NAC047, AT3G50910, PSY, AT5G16950, AT3G57680, AT3G17265, AT4G34920, AT3G51325, AT5G32875, AT1G49250,
CYP710A3, CIPK5, AT1G78880, OPT5, ECT1, AT1G30755, AT1G09400, RGD3, XPB1, MAP65-8, AT4G29440, AT4G04410, 4CL2, ERD7, AR781, AT1G17360, AT4G36210, SYP73, AT2G14570, AT4G16095, REME1, AT5G43020, AT3G01860, AT4G17650, ROPGEF4,
DREB19, AT1G18810, AT5G45113, FUS3, SWEET12, AT1G44094, AT1G23270, AT5G33253, MORF6, AT1G26500, AT3G58020, CYP90D1, ARAD2, PLP3b, AT4G28020, AT5G20440, AT3G47090, AT1G42240, AT2G04170, cPT4, ATMPK8, EXPB1, AT3G28590, AMSH2, AT4G39530,
AT5G23380, RHS18, SEOR1, AT2G03640, AT1G45760, PHT1;9, DYT1, AT5G35950, AT3G43250, AT1G48080, AT4G18450, AT3G21040, AT2G43261, PXY, OBP1, RPS5A, AT4G35510, CSLB06, CIP4.1, AT1G07500, AT1G09640, AT3G31950, AT1G14686, YUC3, AT4G32290
